Organism: Canis lupus familiaris
Source: Gene Ontology annotations
Aspect: biological process
Evidence codes: IBA biological aspect of ancestor; IEA electronic annotation

Genes annotated directly (3):
- NALF1 (NALCN channel auxiliary factor 1): involved in, IBA; IEA
- NALF2 (NALCN channel auxiliary factor 2): involved in, IBA
- SLC12A2 (solute carrier family 12 member 2): involved in, IEA

Further genes annotated to more specific terms (83):
- A0A8I3N421
- ATP12A (ATPase H+/K+ transporting non-gastric alpha2 subunit)
- ATP1A1 (ATPase Na+/K+ transporting subunit alpha 1)
- ATP1A2 (ATPase Na+/K+ transporting subunit alpha 2)
- ATP1A3 (ATPase Na+/K+ transporting subunit alpha 3)
- ATP1B1 (ATPase Na+/K+ transporting subunit beta 1)
- ATP1B2 (ATPase Na+/K+ transporting subunit beta 2)
- ATP1B3 (ATPase Na+/K+ transporting subunit beta 3)
- ATP4A (ATPase H+/K+ transporting subunit alpha)
- ATP4B (ATPase H+/K+ transporting subunit beta)
- CACNA1A (calcium voltage-gated channel subunit alpha1 A)
- CACNA1B (calcium voltage-gated channel subunit alpha1 B)
- CACNA1C (calcium voltage-gated channel subunit alpha1 C)
- CACNA1D (calcium voltage-gated channel subunit alpha1 D)
- CACNA1E (calcium voltage-gated channel subunit alpha1 E)
- CACNA1F (calcium voltage-gated channel subunit alpha1 F)
- CACNA1G (calcium voltage-gated channel subunit alpha1 G)
- CACNA1H (calcium voltage-gated channel subunit alpha1 H)
- CACNA1I (calcium voltage-gated channel subunit alpha1 I)
- CACNA1S (calcium voltage-gated channel subunit alpha1 S)
- HCN2 (hyperpolarization activated cyclic nucleotide gated potassium and sodium channel 2)
- HCN4 (hyperpolarization activated cyclic nucleotide gated potassium channel 4)
- KCNE2 (potassium voltage-gated channel subfamily E regulatory subunit 2)
- KCNH2 (potassium voltage-gated channel subfamily H member 2)
- KCNJ1 (potassium inwardly rectifying channel subfamily J member 1)
- KCNJ10 (potassium inwardly rectifying channel subfamily J member 10)
- KCNJ11 (potassium inwardly rectifying channel subfamily J member 11)
- KCNJ12 (potassium inwardly rectifying channel subfamily J member 12)
- KCNJ13 (potassium inwardly rectifying channel subfamily J member 13)
- KCNJ14 (potassium inwardly rectifying channel subfamily J member 14)
- KCNJ15 (potassium inwardly rectifying channel subfamily J member 15)
- KCNJ16 (potassium inwardly rectifying channel subfamily J member 16)
- KCNJ2 (potassium inwardly rectifying channel subfamily J member 2)
- KCNJ3 (potassium inwardly rectifying channel subfamily J member 3)
- KCNJ6 (potassium inwardly rectifying channel subfamily J member 6)
- KCNJ8 (potassium inwardly rectifying channel subfamily J member 8)
- KCNJ9 (potassium inwardly rectifying channel subfamily J member 9)
- KCNK9 (potassium two pore domain channel subfamily K member 9)
- KCNQ1 (potassium voltage-gated channel subfamily Q member 1)
- SCN5A (sodium voltage-gated channel alpha subunit 5)
- SCNN1A (sodium channel epithelial 1 subunit alpha)
- SCNN1B (sodium channel epithelial 1 subunit beta)
- SCNN1G (sodium channel epithelial 1 subunit gamma)
- SLC12A1 (solute carrier family 12 member 1)
- SLC12A3 (solute carrier family 12 member 3)
- SLC12A4 (solute carrier family 12 member 4)
- SLC12A5 (solute carrier family 12 member 5)
- SLC12A6 (solute carrier family 12 member 6)
- SLC12A7 (solute carrier family 12 member 7)
- SLC12A8 (solute carrier family 12 member 8)
- SLC24A2 (solute carrier family 24 member 2)
- SLC24A4 (solute carrier family 24 member 4)
- SLC39A1 (solute carrier family 39 member 1)
- SLC39A10 (solute carrier family 39 member 10)
- SLC39A12 (solute carrier family 39 member 12)
- SLC39A14 (solute carrier family 39 member 14)
- SLC39A2 (solute carrier family 39 member 2)
- SLC39A3 (solute carrier family 39 member 3)
- SLC39A4 (solute carrier family 39 member 4)
- SLC39A5 (solute carrier family 39 member 5)
- SLC39A6 (solute carrier family 39 member 6)
- SLC39A8 (solute carrier family 39 member 8)
- SLC6A1 (solute carrier family 6 member 1)
- SLC8A1 (solute carrier family 8 member A1)
- SLC8A2 (solute carrier family 8 member A2)
- SLC8A3 (solute carrier family 8 member A3)
- SLC9A1 (solute carrier family 9 member A1)
- SLC9A2 (solute carrier family 9 member A2)
- SLC9A3 (solute carrier family 9 member A3)
- SLC9A4 (solute carrier family 9 member A4)
- SLC9A5 (solute carrier family 9 member A5)
- SLC9A6 (solute carrier family 9 member A6)
- SLC9A7 (solute carrier family 9 member A7)
- SLC9A9 (solute carrier family 9 member A9)
- SLC9C1 (solute carrier family 9 member C1)
- SLC9C2 (solute carrier family 9 member C2 (putative))
- TRPM1 (transient receptor potential cation channel subfamily M member 1)
- TRPV1 (transient receptor potential cation channel subfamily V member 1)
- TRPV2 (transient receptor potential cation channel subfamily V member 2)
- TRPV3 (transient receptor potential cation channel subfamily V member 3)
- TRPV4 (transient receptor potential cation channel subfamily V member 4)
- TRPV5 (transient receptor potential cation channel subfamily V member 5)
- TRPV6 (transient receptor potential cation channel subfamily V member 6)

GO term: inorganic cation import across plasma membrane
The directed movement of inorganic cations from outside of a cell, across the plasma membrane and into the cytosol.
Identifier: GO:0098659
Synonyms: inorganic cation import into cell
Parent terms: is a inorganic ion import across plasma membrane
Child terms with annotated genes: zinc ion import across plasma membrane (10); calcium ion import across plasma membrane (24); iron ion import across plasma membrane (1); sodium ion import across plasma membrane (18); potassium ion import across plasma membrane (37)
